# PANIPENEM

Organism: Homo sapiens
Source: Probes & Drugs

Targets (6):
- SLC29A1 (solute carrier family 29 member 1 (Augustine blood group)): biochemical pActivity 4.22
- KCNH2 (potassium voltage-gated channel subfamily H member 2): biochemical pActivity 4.82
- CHRM1 (cholinergic receptor muscarinic 1): biochemical pActivity 4.17
- ESR1 (estrogen receptor 1): biochemical pActivity 4.08
- SLC6A4 (solute carrier family 6 member 4): biochemical pActivity 4.43
- PTGS1 (prostaglandin-endoperoxide synthase 1): biochemical pActivity 5.29
